Organism: Rattus norvegicus
Source: Gene Ontology annotations
Aspect: biological process
Evidence codes: IBA biological aspect of ancestor; IEA electronic annotation; ISO sequence orthology; ISS sequence or structural similarity

Genes annotated directly (2):
- Rnf186 (ring finger protein 186): involved in, IBA; IEA; ISO
- Ube2s (ubiquitin-conjugating enzyme E2S): involved in, ISS; IEA; ISO

Genes annotated directly: involved in, IEA; ISO (5):
Itch, Traf7, Ube3c, Ube2t, Rnf167

Genes annotated directly: involved in, ISO (5):
- Ubr5 (ubiquitin protein ligase E3 component n-recognin 5)
- Ube2d2b (ubiquitin-conjugating enzyme E2D 2B)
- Rnf126 (ring finger protein 126)
- Trip12 (thyroid hormone receptor interactor 12)
- Trim10 (tripartite motif-containing 10)

GO term: protein K29-linked ubiquitination
A protein ubiquitination process in which a polymer of ubiquitin, formed by linkages between lysine residues at position 29 of the ubiquitin monomers, is added to a protein. K29-linked ubiquitination targets the substrate protein for degradation.
Identifier: GO:0035519
Synonyms: protein K29-linked polyubiquitination
Parent terms: is a protein polyubiquitination
